Organism: Homo sapiens
Source: Harmonizome dataset TargetScan Predicted Conserved microRNA Targets
Set type: microRNA
Association: target gene-microRNA associations predicted using conserved miRNA seed sequences
Measurement: association by computational motif search

Genes (438):
SLC4A4, BPTF, RAB43, AAR2, ISY1-RAB43, PHLPP2, RSBN1L, SPINK7, SNCAIP, CCNI, EDNRA, FASLG, MRPL3, ZNF597, GRIA3, NTRK2, RAP1A, GDAP2, PRDX6, EXT1, FMO2, EXOG, RNF2, SLC19A2, CMTM3,
SLCO3A1, CD5, CRTC2, KCNS1, GPAT2, PAN2, HDDC2, ELP6, HNRNPA1, LMBR1L, TMEM234, REPS2, CNIH4, TNFRSF19, THEM6, EPHB3, MAP3K13, PRPS2, PIP4K2B, STARD3, NDST1, NRP2, TNKS, SRPK1, CACHD1,
DNAJC18, DET1, COX10, DMRTA2, SF1, CCT3, OXNAD1, TP63, AP1B1, LCMT1, STRA6, LOC728392, ELOA, APPL2, ADGRB1, PHLDB1, RNF220, BRPF3, MRPL17, PLEKHH2, MARCKSL1, JCHAIN, RAB3IL1, TMEM245, PCDH19,
POLDIP2, PDGFRA, OTUB2, TRPM7, FBXL16, CACNG4, ASB4, TVP23C, GAB2, CFAP69, CNTNAP2, CTIF, C6orf47, VTCN1, GPR37L1, YWHAZ, SYT7, ADCYAP1R1, PGGT1B, NFATC3, ZNF385D, UBTD2, ZNF335, TMEM184B, RNF138,
CCDC97, MAP7D1, CLTC, PXK, CEP95, MPDU1, TOP1, CBX1, DLL1, PSKH1, SAMD10, OXSR1, NEMP1, FKBP1B, MSC, TRAF6, TRABD2B, DAB2IP, ATP2A2, HM13, SLC11A2, RNF11, ENC1, PFKFB4, RAD51D,
MAFA, TCAP, LAMP3, CDK17, FZD5, UQCC1, FAM168B, RAP1B, BBC3, PURB, SHMT2, ADCY1, NCALD, PRTG, ADGRF2P, ARPC4, KIF9, ELP5, BHLHE22, SLC2A12, PLPP3, FAM167A, ERLIN1, PLEKHA8, PDS5A,
TEX261, TCF12, TAB3, SOCS6, FOXN4, FBXW4, CORO2B, SPTLC2, KCNJ5, GMPPA, CLCF1, AMOTL2, TNIP1, BCL2L11, SGTA, SEC24C, MLH3, CDC73, ABCB9, ITGB3, GPR153, INTS3, RPH3AL, SEMA4G, CABP7,
CEP44, TMEM108, ARHGAP21, FOXO4, POU2F2, PHF21A, TMEM50B, PSCA, KPNA4, CD47, NCOR1, WIPF1, ARHGAP23, LUC7L3, MANBAL, AARS2, NAV2, MMP15, DUSP16, NHERF1, ACER3, NFIB, BAIAP2L1, MPZ, LRRC20,
EIF5, CERS2, SLC6A8, ZNF473, CCDC6, M6PR, MPI, ATP1B4, CNNM1, SHROOM2, TUFT1, MUC5B, NOS1, DDX3X, PNPO, ABHD4, TSPAN14, RASD2, SMC1A, SEMA6C, HMGCR, RASSF8, IL11, SNX18, NONO,
TMEM135, MTMR3, RNF121, CREBL2, PHC1, TNRC18, KCNN3, TBL1X, HMOX2, PNO1, CACNA1I, RUBCN, ZFAND3, ARHGEF4, SYT2, PDE1A, KLHL24, TBC1D22B, SSTR1, STXBP5L, GPR137, OGT, RNF24, EIF4B, PKDCC,
KIF1B, NUCKS1, SORT1, AGO1, MYCL, PGF, PDE1B, TSPAN33, FGF11, KCNC4, SEZ6, SNCB, POLR1E, SREK1IP1, MSI1, KAT7, FAM76A, RBMS1, BRMS1, POLR3A, SP1, REEP3, SUGP2, S1PR2, CFAP263,
PML, GIT1, FOXA1, UBFD1, GAREM1, CRY2, CRB2, RHOBTB2, ANGPT4, SPOP, PIANP, NFIX, APBA1, CLCN5, EPB41L1, SRC, SLC9A8, MTHFR, RCE1, ADGRB2, TCEANC2, ANKRD52, ZBTB3, CTDSPL, CHMP7,
SEMA3G, ARHGAP19, RAB39B, AFF2, PHOSPHO1, SNTB2, SRF, COL22A1, KANSL1L, DELE1, FCHSD1, PLAG1, MYO18B, MAP3K2, ID4, KLHL3, IPO9, RAB8B, N4BP3, B3GAT1, HSPB6, GGCX, ATF7, ADGRG5, MLEC,
STX6, FRMPD4, LZTS2, SIRPB2, PYCR2, SYT15, PEA15, TNFRSF8, NNAT, CREB5, IGF2BP1, UCK2, ARC, HYCC2, DCLRE1B, CACNA1C, ERC1, CD72, LOX, DGCR8, MXD1, DENND3, DLG4, USP30, NCDN,
TLCD3B, JOSD1, SMAD2, MCTP2, GFPT1, MTHFSD, FAM222B, AP3S2, ARPIN-AP3S2, IFFO2, MSRB3, EDAR, HDAC5, FBRS, C11orf86, FSTL4, PLEKHA6, RIMS4, ST6GAL2, LTBP2, MIB1, UBOX5, NFAT5, XPR1, STX1B,
KCNJ10, ABHD15, PODN, WIZ, RAP2B, CYB5B, IGFBP5, TPP1, TCTA, PARVA, LMTK2, GPT2, PPARGC1B, STX17, SP6, RASL10B, TLK2, SP7, STK4, PRIMA1, PTGIS, SNX1, ST3GAL1, PACS2, NECTIN1,
MAFF, AAK1, ANK1, NXF1, PGR, ZNF445, RAB3B, BCL2L2, SPNS2, WNT4, SNN, DLG3, UBIAD1, LARP4, SETD7, KMT2D, ZNF740, CSNK1G1, SH3PXD2A, RNF41, SHB, NSD1, RORA, CBX5, PHACTR4,
RND2, TMEM178B, RRP15, MTMR9, STX3, CDK6, NXPH3, HCN4, EDA, CMKLR1, CD59, NPTXR, SLC7A6

Gene set: hsa-miR-149
Link: http://www.targetscan.org/cgi-bin/targetscan/vert_70/targetscan.cgi?mirg=hsa-miR-149
